# C-C motif chemokine 19 receptor activity

Organism: Xenopus tropicalis
Source: Gene Ontology annotations
Aspect: molecular function
Evidence codes: IBA biological aspect of ancestor

Combining with the C-C motif chemokine 19 (CCL19) and transmitting the signal from one side of the membrane to the other to initiate a change in cell activity.

Genes annotated directly (1):
- ccr7 (C-C motif chemokine receptor 7): enables, IBA

Identifier: GO:0038117
Parent terms: is a C-C chemokine receptor activity
